microRNA set: CCDC191
Species: Homo sapiens
Database: miEAA, miRTarBase mature

microRNAs (1):
hsa-miR-335-5p
